(S)-citramalyl-CoA lyase activity
Bos taurus, Gene Ontology annotations

Catalysis of the reaction: (3S)-citramalyl-CoA = acetyl-CoA + pyruvate.

Identifier: GO:0047777
Parent terms: is a oxo-acid-lyase activity
Aspect: molecular function
Evidence codes: IEA electronic annotation

Genes annotated directly (1):
- CLYBL (citramalyl-CoA lyase): enables, IEA
